Granulocytopenia
Homo sapiens, Enrichr library Rare Diseases GeneRIF ARCHS4 Predictions

Set type: genes associated with a disease
Resource: https://www.ncbi.nlm.nih.gov/gene/about-generif

Genes (200):
ABTB1, ACSL1, ADAM8, ADGRE2, ADGRE5, ADORA2A, ALOX5, AMPD3, ANXA11, AOAH, AP5B1, APOBR, AQP9, ARAP1, ARHGAP27, ARHGAP30, ARHGAP4, ARHGAP45, ARRB2, BCL3, C5AR1, CASP5, CCR1, CD4, CD68,
CEACAM3, CEBPB, CFP, CHST15, CLEC4E, CORO1A, CSF2RB, CSK, CTDSP1, CTSS, CTSZ, CYBA, CYBB, CYP4F3, CYTH1, CYTH4, DHX58, DOCK2, DOK3, EFHD2, EHBP1L1, EHD1, ELF4, ELL, EMILIN2,
EVI2B, FCGRT, FGR, FMNL1, FPR1, FPR2, FURIN, GBP2, GMIP, GNAI2, GPSM3, GRK2, GRK6, GRN, HCK, HCLS1, HELZ2, HK3, HLA-A, HLA-B, HLA-C, HLA-E, ICAM1, IFNGR2, IGF2R,
IL10RA, IL13RA1, IL17RA, IL4R, IL6R, IRF1, IRF5, ISY1-RAB43, ITGAM, ITGAX, LAPTM5, LCP1, LCP2, LGALS9, LILRA6, LILRB2, LILRB3, LITAF, LRG1, LRP10, LRRC25, LSP1, LYN, MAN2B1, MAP2K3,
MAPKAPK2, MCL1, MGAT1, MPEG1, MX2, MYD88, MYO1F, MYO1G, MYO9B, NADK, NAMPT, NBEAL2, NCF1, NCF1B, NCF1C, NCF2, NCF4, NCKAP1L, NFAM1, NFKB1, NFKB2, NINJ1, NOD2, NPL, OGFR,
OSCAR, PARP10, PARP12, PIK3AP1, PIK3R5, PILRA, PIM3, PLBD1, PLCB2, PLEKHO2, PPM1M, PPP1R18, PRKCD, PTAFR, PTPN6, RAB35, RARA, RASSF5, RELB, RELT, RHOG, RIN3, RNF149, RNF19B, RPS6KA1,
RXRA, SBNO2, SECTM1, SH3BP1, SHKBP1, SIGLEC14, SIGLEC5, SIGLEC9, SIPA1, SIRPB1, SLC15A3, SLC43A2, SMAP2, SPI1, SQOR, STAT6, STK40, STX11, STXBP2, TAP1, TBXAS1, TCIRG1, TEP1, TGFB1, THEMIS2,
TICAM1, TLN1, TLR2, TLR4, TLR8, TMBIM1, TMEM127, TNFAIP2, TNFRSF14, TNFRSF1A, TNFRSF1B, TNIP1, TOM1, TRAPPC14, TRIM25, TYK2, TYMP, UNC13D, UNC93B1, VASP, VSIR, WAS, WIPF1, ZC3H12A, ZDHHC18
